GO term: ubiquitin-dependent protein catabolic process via the N-end rule pathway
Species: Gallus gallus
Database: Gene Ontology annotations
Description: The chemical reactions and pathways resulting in the breakdown of a protein or peptide covalently tagged with ubiquitin, via the N-end rule pathway. In the N-end rule pathway, destabilizing N-terminal residues (N-degrons) in substrates are recognized by E3 ligases (N-recognins), whereupon the substrates are linked to ubiquitin and then delivered to the proteasome for degradation.
Identifier: GO:0071596
Synonyms: ubiquitin-dependent protein breakdown via the N-end rule pathway; ubiquitin-dependent protein catabolism via the N-end rule pathway; ubiquitin-dependent protein degradation via the N-end rule pathway
Parent terms: is a proteasome-mediated ubiquitin-dependent protein catabolic process
Aspect: biological process
Evidence codes: IBA biological aspect of ancestor; IEA electronic annotation

Genes annotated directly (5):
- UBR2 (ubiquitin protein ligase E3 component n-recognin 2): involved in, IEA
- UBR1 (ubiquitin protein ligase E3 component n-recognin 1): involved in, IEA; IBA
- UBR3 (ubiquitin protein ligase E3 component n-recognin 3 (putative)): involved in, IEA; IBA
- UBR4 (ubiquitin protein ligase E3 component n-recognin 4): involved in, IBA; IEA
- ATE1 (arginyltransferase 1): involved in, IEA
